Organism: Mus musculus
Source: miEAA, GO Annotations indirect mature

microRNAs (6):
mmu-miR-17-5p mmu-miR-24-3p mmu-miR-7b-5p mmu-miR-223-3p mmu-miR-541-5p mmu-miR-15a-5p

microRNA set: glucuronyl-galactosyl-proteoglycan 4-alpha-N-acetylglucosaminyltransferase activity (GO:0001888)
